Organism: Homo sapiens
Source: Harmonizome dataset LOCATE Predicted Protein Localization Annotations
Set type: cellular component
Association: protein-cellular component associations by sequence similarity to localization sequences
Measurement: association by computational motif search

Genes (2071):
AADAT, AAMDC, AARS2, AASDH, AASDHPPT, AASS, ABAT, ABCA1, ABCA5, ABCA6, ABCA8, ABCA9, ABCB1, ABCB10, ABCB5, ABCB7, ABCB9, ABCC1, ABCC11, ABCC12, ABCC13, ABCC5, ABCC9, ABCD4, ABCE1,
ABCF3, ABHD10, ABHD11, ABHD14B, ABHD16A, ABHD17B, ABHD6, ABI2, ACAA2, ACACA, ACAD10, ACAD11, ACAD8, ACAD9, ACADL, ACADM, ACADS, ACADSB, ACADVL, ACAT1, ACCS, ACO2, ACOT11, ACOT13, ACOT7,
ACOT9, ACOXL, ACSBG2, ACSF2, ACSF3, ACSL1, ACSL4, ACSL6, ACSM1, ACSM2A, ACSM2B, ACSM3, ACSM5, ACSS1, ACSS3, ACTB, ACTN4, ACTRT3, ADAD1, ADCK1, ADCK2, ADCK5, ADHFE1, ADSL, AFG2A,
AFG3L2, AFM, AGBL2, AGBL4, AGBL5, AGPAT1, AGPAT2, AGPAT4, AGPAT5, AGR3, AGT, AGTPBP1, AGXT, AGXT2, AIF1L, AIFM1, AIFM2, AIFM3, AK3, AK4, AKR7A2, ALAD, ALAS1, ALDH18A1, ALDH1L2,
ALDH2, ALDH3A1, ALDH3A2, ALDH5A1, ALDH6A1, ALDOA, ALDOB, ALDOC, AMBN, AMPD2, AMT, AMY2B, ANAPC7, ANKRD18A, ANKRD18B, ANKRD29, ANO2, ANO3, ANTXR1, ANTXR2, ANXA1, ANXA8, ANXA9, AP1AR, APCS,
APLP2, APOA1, APOA4, APOA5, APRG1, APTX, AQP4, AQP6, AQP7P2, ARB2A, AREG, ARG2, ARHGAP11A, ARHGAP28, ARHGAP30, ARHGAP32, ARHGAP40, ARHGAP5, ARHGAP6, ARHGAP8, ARHGDIG, ARHGEF26, ARL1, ARL6IP1P2, ARMC10,
ARMC10P1, ARMCX1, ARMCX2, ARMCX4, ARMH3, ARMH4, ARPC4, AS3MT, ASAH1, ASL, ASMTL, ASNS, ASPG, ASPM, ASPN, ASTN2, ATAD1, ATIC, ATP11B, ATP11C, ATP13A3, ATP1A2, ATP1A4, ATP2B1, ATP2B2,
ATP2B3, ATP2C1, ATP2C2, ATP5F1A, ATP5F1B, ATP5F1C, ATP5F1D, ATP5F1E, ATP5IF1, ATP5MC1, ATP5MC3, ATP5ME, ATP5MG, ATP5MGL, ATP5MJ, ATP5PB, ATP5PD, ATP5PF, ATP5PO, ATP6V0C, ATP6V1A, ATP6V1B1, ATP6V1B2, ATP8B2, ATPAF1,
ATPAF2, ATR, ATRX, ATXN2, ATXN2L, AUH, AVP, AZIN1, AZIN2, B3GAT2, BAX, BBS1, BCAS4, BCAT2, BCKDHA, BCKDK, BCL2L2, BCO2, BCOR, BCRP2, BDH1, BDH2, BDNF, BEST3, BGN,
BLTP3A, BLVRB, BNIP1, BNIP3, BNIP3L, BOLA3, BPHL, BPIFB1, BROX, BTN2A1, BTN3A1, BTN3A2, BTN3A3, BTNL9, BZW1, C10orf67, C12orf42, C12orf56, C16orf96, C18orf63, C19orf47, C1QBP, C2, C22orf15, C5orf63,
C8G, C9orf72, CA12, CA4, CA5B, CADM1, CALN1, CAMKK2, CAPSL, CARD8, CASC15, CASC2, CASD1, CASTOR3P, CBR3, CBR4, CCDC171, CCDC25, CCDC60, CCDC70, CCDC80, CCDC90B, CCNDBP1, CCNL1, CCT3,
CCT4, CCT6A2P, CCT6B, CCT8, CCZ1, CCZ1B, CD274, CD28, CD300A, CD300LB, CD300LF, CD4, CD8B, CDC16, CDH11, CDH13, CDH19, CDH23, CDH24, CDH26, CDH6, CDH7, CDH9, CDHR1, CDHR2,
CDK5RAP1, CDKAL1, CDS1, CDS2, CEACAM1, CEACAM7, CELF3, CELF4, CENPW, CEP89, CEPT1, CERS6, CES1, CETN2, CFAP46, CFTR, CGN, CGNL1, CHAT, CHCHD10, CHCHD2, CHCHD3, CHCHD4, CHCHD6, CHCHD7,
CHD1L, CHL1, CHPT1, CHSY3, CHTOP, CIC, CIDEA, CIDEB, CIDEC, CISD1, CKLF, CKMT1A, CKMT2, CLCA2, CLCA4, CLEC16A, CLP1, CLPB, CLPP, CLPTM1L, CLPX, CLRN1, CLSTN1, CLSTN2, CMPK1,
CMTM2, CNBD1, CNN2, CNN3, CNTN1, CNTN2, CNTN3, CNTN4, CNTN6, COA4, COG7, COL12A1, COL14A1, COL28A1, COLGALT1, COLGALT2, COPS6, COQ10B, COQ2, COQ3, COQ4, COQ5, COQ6, COQ7, COQ8A,
COQ8B, COQ9, CORO2B, COX10, COX11, COX15, COX16, COX17, COX18, COX4I1, COX4I1P1, COX5A, COX5B, COX6A1, COX6A2, COX6B1, COX6B1P3, COX6B2, COX6C, COX7A1, COX7A2, COX7A2L, COX7A2P2, COX7B, COX7B2,
COX7C, COX8A, COX8C, CPA6, CPD, CPE, CPM, CPN1, CPO, CPOX, CPS1, CPT1A, CPT1B, CPT1C, CPT2, CPXM1, CRAT, CRLS1, CROT, CRP, CRTAP, CRYAA, CRYAB, CRYL1, CRYZ,
CS, CSAD, CSNK2A1, CSNK2A2, CT83, CTBP1, CTDNEP1, CTDSP1, CTDSPL2, CTNNAL1, CTSL, CXorf58, CXorf65, CYB5A, CYB5B, CYB5D1, CYB5R1, CYB5R2, CYB5R3, CYB5R4, CYBRD1, CYC1, CYCS, CYP11A1, CYP11B2,
CYP24A1, CYP26A1, CYP27A1, CYP27B1, CYP27C1, CYP2C19, CYP2U1, CYP4A22, CYRIB, D2HGDH, DAB2IP, DACH1, DAG1, DALRD3, DAO, DARS2, DBT, DCK, DCLRE1B, DCN, DCXR, DDAH1, DDC, DDO, DDX18,
DDX20, DDX24, DDX27, DDX28, DDX43, DDX47, DDX6, DECR1, DECR2, DEFT1P, DENND5B, DEPDC7, DERA, DES, DFFB, DGLUCY, DGUOK, DHFR2, DHODH, DHRS1, DHRS11, DHRS2, DHRS3, DHRS4, DHRS4L2,
DHRS7, DHTKD1, DHX30, DIABLO, DIMT1, DIS3L, DLAT, DLD, DLG2, DLG4, DLST, DMAC1, DMGDH, DNAH14, DNAI1, DNAI4, DNAJA3, DNAJB13, DNAJC1, DNAJC13, DNAJC19, DNAJC25-GNG10, DNAJC28, DNAJC4, DNALI1,
DOCK5, DOCK9, DOP1A, DPP3, DPP6, DPY19L2, DPY19L2P1, DPY19L2P4, DPY19L4, DROSHA, DSC1, DSC2, DSC3, DSEL, DSG2, DTD2, DUSP10, DUT, DYNLT2, DYNLT5, DYRK1A, EARS2, ECHDC1, ECHDC2, ECHDC3,
ECHS1, ECI1, ECI2, ECSIT, ECT2L, EDEM3, EEF1G, EGR3, EHD2, EHD4, EIF2A, EIF3F, EIF3FP3, EIF3H, EIF3L, EIF4A2, EIF5A, ELAC1, ELAC2, ELAVL2, ELAVL3, ELAVL4, ELN, ELOVL5, ELP3,
EMC4, EML6, ENDOG, ENOSF1, ENOX2, EPB41L4B, EPHX2, EPS8L2, EPYC, ERI2, ERI3, ERLIN1, ERLIN2, ERP29, ESRP2, ETFA, ETFB, ETFDH, ETFRF1, ETHE1, ETNK2, EVC, EVC2, EXOSC3, EXTL2,
F11R, FA2H, FAAH, FAAH2, FAIM, FAM120AOS, FAM153A, FAM161A, FAM162A, FAM162B, FAM171B, FAM174B, FAM216A, FAM220A, FAM227B, FAM27D1, FAM3C, FAM3D, FAM78B, FAR1, FAR2, FARS2, FASN, FASTKD1, FASTKD4,
FASTKD5, FAXC, FBLL1, FBN1, FCAMR, FCGR1A, FCGR1BP, FCRL1, FDPS, FDX2, FECH, FEM1C, FEN1P1, FGFR2, FGFRL1, FGGY, FH, FIG4, FIGNL1, FKBP10, FKBP11, FKBP1A, FKBP1C, FKBP2, FKBP7,
FKBP9, FLJ39080, FLJ43681, FLRT1, FLT1, FLVCR1, FLVCR2, FMN2, FMNL2, FOLH1, FREM2, FREM3, FRMD3, FRMD4A, FRMPD2, FRY, FSHR, FTSJ3, FUNDC1, FUNDC2, FXN, FXYD5, GABRB3, GABRD, GAD1,
GAD2, GADD45GIP1, GADL1, GAPDH, GAPDHS, GART, GATB, GATD3, GATM, GCAT, GCDH, GCOM1, GCSH, GDA, GDAP1L1, GDI2, GET4, GFAP, GFM1, GFPT1, GFUS, GGH, GHITM, GIMAP1, GIMAP2,
GIMAP4, GIMAP6, GIMAP7, GK, GK2, GK3, GKAP1, GLB1L3, GLDC, GLO1, GLOD4, GLRX2, GLRX5, GLS, GLS2, GLUD1, GLUD2, GLYAT, GLYATL1, GLYATL2, GLYCTK, GMDS, GMPR2, GNA12, GNA14,
GNA15, GNAI1, GNAI2, GNAI3, GNAL, GNAO1, GNAQ, GNAS, GNAT1, GNAT2, GNAT3, GNAZ, GNG10, GNG11, GNG12, GNG13, GNG2, GNG3, GNG4, GNG5, GNG7, GNG8, GNGT1, GNGT2, GNPAT,
GOLGA6L1, GOLGA6L22, GOLM1, GOT2, GPAM, GPAT3, GPAT4, GPD2, GPI, GPM6A, GPR108, GPR151, GPS2, GPT2, GPX3, GPX5, GPX7, GRB14, GRHPR, GRID1, GRIN1, GRPEL1, GRPEL2, GRSF1, GSN,
GSR, GSTA1, GSTA3, GSTA4, GSTA5, GSTP1, GSTZ1, GTPBP10, GUF1, GXYLT1P2, GYPA, GYPC, GZMB, H2AC1, H2AC11, H2AC12, H2AC14, H2AC19, H2AC20, H2AC21, H2AC6, H2AC7, H2AC8, H2AJ, H2AX,
H2BW1, H2BW2, H3-3A, H4C1, H4C16, H4C7, HACD1, HACD2, HADH, HADHA, HAND2, HARS2, HAT1, HAUS2, HCCS, HDC, HDDC2, HEATR3, HEATR4, HEATR6, HELQ, HEPACAM, HEPACAM2, HEPH, HFE,
HHLA2, HIBADH, HIBCH, HINT2, HIP1R, HLCS, HMGCL, HMGCLL1, HMGCR, HMGCS2, HNMT, HNRNPH3, HNRNPM, HOMER3, HORMAD1, HPD, HPGD, HPGDS, HPSE2, HS1BP3, HSCB, HSD11B2, HSD17B12, HSD17B2, HSD17B6,
HSD17B7, HSD17B7P2, HSD3B1, HSD3B7, HSDL2, HSP90AA5P, HSPA9, HSPB1, HSPB6, HSPB7, HSPD1, HSPE1, HTR3E, HTRA2, HUWE1, HYI, HYOU1, IARS2, IARS2P1, IBA57, ID2B, IDE, IDH2, IDH3A, IDH3B,
IDH3G, IDI1, IDNK, IFI27, IFI27L2, IFT74, IGDCC3, IGDCC4, IGSF10, IGSF21, IGSF3, IL24, IL31RA, IL4I1, IMMP1L, IMMP2L, IMMT, INF2, INO80C, INTS14, INTS6, INVS, IPO9, IQCC, IQCH,
ISCA1, ISCA2, ISCU, IST1, ITGB3BP, ITIH1, ITIH2, ITIH3, ITIH4, ITIH5, ITSN2, IVD, IYD, JAM2, JAM3, JAML, KCNAB1, KCNAB2, KCNIP2, KCNIP4, KCNJ4, KCNQ3, KERA, KIAA0319L, KIF2C,
KIRREL1, KMO, KNDC1, KRT13, KRT15, KRT17, KRT25, KRT28, KRT72, KRT8, KRT8P11, KRTCAP2, KYAT3, LACTB, LACTB2, LARS2, LCLAT1, LCN1, LCN12, LCN1P1, LCN1P2, LCN2, LDHAL6B, LDHD, LETM1,
LETM2, LETMD1, LIAS, LINC00243, LINC00971, LINC01192, LINC01545, LINC02860, LINC02915, LMNB2, LOC102724985, LOC285442, LOC285847, LOC286094, LOC342293, LOC442572, LOC642677, LOC642776, LOC643327, LOC643770, LOC646197, LOC648934, LOC650157, LOC653653, LOC727919,
LOC728877, LONP1, LONP2, LONRF1, LONRF2, LONRF3, LPCAT1, LPCAT2, LPCAT4, LRCH2, LRCH4, LRGUK, LRPPRC, LRRC34, LRRC37B, LRRC63, LRRN1, LSAMP, LTBP2, LTBP3, LTBP4, LYPLA1, LYPLA2, LYPLAL1, LYRM1,
LYRM2, LYRM4, LYRM9, LYSMD3, MACC1, MACROD1, MACROH2A1, MAGEC3, MAGED4, MAML1, MANEA, MANF, MAP1LC3B, MAP6, MAPKAPK2, MARCHF9, MARK2, MARVELD2, MARVELD3, MAT2B, MATCAP2, MBOAT2, MC1R, MCCC1, MCCC2,
MCEE, MCF2L, MCFD2, MCHR1, MCL1, MCUR1, MDH2, ME2, ME3, MECR, METTL17, METTL25, METTL9, MFAP3L, MGAT4A, MIA2, MICALL1, MICALL2, MICOS13, MICU1, MICU2, MIGA2, MIMS1, MINK1, MIPEP,
MIR646HG, MIS18BP1, MITD1, MLN, MLYCD, MMAA, MMAB, MMD2, MMP16, MMUT, MOCS1, MON2, MORC3, MORC4, MPC1, MPC1L, MPC2, MPST, MPZ, MPZL1, MPZL2, MRM1, MRM3, MRNIP, MROH3P,
MRPL1, MRPL10, MRPL11, MRPL12, MRPL13, MRPL14, MRPL15, MRPL16, MRPL17, MRPL19, MRPL2, MRPL21, MRPL22, MRPL23, MRPL24, MRPL27, MRPL3, MRPL30, MRPL34, MRPL35, MRPL36, MRPL39, MRPL4, MRPL40, MRPL41,
MRPL43, MRPL44, MRPL45, MRPL45P2, MRPL47, MRPL49, MRPL51, MRPL52, MRPL54, MRPL55, MRPL57, MRPL9, MRPS10, MRPS11, MRPS12, MRPS14, MRPS15, MRPS17, MRPS18A, MRPS18B, MRPS18C, MRPS2, MRPS22, MRPS25, MRPS28,
MRPS30, MRPS33, MRPS5, MRPS7, MRPS9, MRRF, MRS2, MS4A1, MS4A4E, MSH3, MSH5, MSI2, MSRB2, MSRB3, MT-CO3, MTA1, MTCH1, MTERF1, MTERF3, MTFMT, MTG1, MTG2, MTHFD1L, MTHFD2, MTHFD2L,
MTHFR, MTIF2, MTIF3, MTO1, MTOR, MTRF1L, MTRFR, MUSK, MUSTN1, MUTYH, MX1, MX2, MXRA5, MXRA8, MYH1, MYH10, MYH11, MYH13, MYH14, MYH15, MYH2, MYH3, MYH4, MYH7, MYH7B,
MYH8, MYH9, MYL12A, MYL12B, MYL5, MYL7, MYL9, MYLK, MYOM2, MYOM3, MYOT, MZT1, NAALAD2, NAGS, NAMPTP1, NARS2, NAV2, NAV3, NCAM1, NCEH1, NCF1, NDST3, NDUFA10, NDUFA12, NDUFA13,
NDUFA2, NDUFA5, NDUFA6, NDUFA7, NDUFA8, NDUFA9, NDUFAB1, NDUFAF3, NDUFAF7, NDUFB1, NDUFB3, NDUFB5, NDUFB7, NDUFB8, NDUFB9, NDUFC2, NDUFS1, NDUFS2, NDUFS3, NDUFS4, NDUFS7, NDUFS8, NDUFV1, NDUFV2, NDUFV3,
NEFH, NELFA, NEMF, NF2, NFS1, NFU1, NGRN, NHERF2, NICN1, NIPSNAP1, NIPSNAP2, NIPSNAP3A, NIPSNAP3B, NLN, NLRX1, NME3, NME4, NME6, NNT, NOC4L, NPHP4, NPTN, NPTX1, NPTX2, NPTXR,
NRARP, NRCAM, NRDC, NT5C1B-RDH14, NT5C3A, NT5C3B, NT5M, NTRK2, NUBPL, NUDT1, NUDT13, NUDT15, NUDT16, NUDT16L1, NUDT17, NUDT18, NUDT2, NUDT21, NUDT6, NUDT8, NUDT9, NUP133, NUP210L, NUP54, NUP58,
OAT, OBSCN, ODAD1, ODC1, OGDH, OGDHL, OGG1, OGT, OPA3, OR2M1P, OR52B6, OR5E1P, ORC4, ORMDL3, OSBPL2, OTC, OXA1L, OXCT1, OXCT2, PABPC1L2B, PACS2, PADI2, PAG1, PAH, PAICS,
PAM16, PANK1, PAPLN, PARK7, PARL, PARM1, PARP9, PARS2, PC, PCBD2, PCCA, PCCB, PCDH11X, PCDH11Y, PCDH15, PCDH20, PCDHB16, PCK1, PCK2, PCLAF, PCMTD2, PDCD6, PDE11A, PDE5A, PDF,
PDHA1, PDHA2, PDHB, PDHX, PDK1, PDK2, PDK3, PDK4, PDLIM2, PDP1, PDP2, PDPN, PDSS1, PDSS2, PDXDC1, PDXDC2P-NPIPB14P, PECR, PEDS1-UBE2V1, PELO, PEMT, PES1, PEX1, PFKL, PFKM, PFKP,
PFN1, PFN1P3, PFN2, PFN3, PFN4, PGAM1, PGAM2, PGAM4, PGAM5, PGK2, PGM5, PHB2, PHF21A, PHGDH, PHGR1, PHKA1, PHKA1P1, PHYKPL, PICALM, PIGP, PIGS, PIK3C2A, PIK3C2G, PILRA, PIP4K2B,
PITRM1, PKD2L1, PKD2L2, PKLR, PKM, PLA2G4E, PLD1, PLD2, PLD3, PLD4, PLD6, PLEKHA3, PLEKHA5, PLN, PLP2, PLTP, PLVAP, PMPCA, PMPCB, PMS1, PNISR, PNKD, PNPT1, PODN, POLG,
POLG2, POLN, POLQ, POLR2A, POLR2M, POLRMT, POTEI, POTEJ, POU6F1, PPA2, PPDPFL, PPEF1, PPHLN1, PPIL4, PPIL6, PPM1E, PPM1K, PPM1L, PPM1M, PPME1, PPP1R27, PPP2R2D, PPP4R2, PRDM12, PRDX3,
PRDX4, PRDX5, PRDX6, PREB, PRKDC, PRMT6, PRODH, PRODH2, PRPF38B, PRPH, PRPSAP1, PRR14, PRRC2B, PRTG, PRTN3, PSG1, PSMA4, PSMA6, PSMA8, PSMB3, PSMB4, PSMB5, PSMB6, PSMB7, PSMB8,
PSMB9, PSMD14, PSMD5, PSME1, PSME2, PSME3, PTCD1, PTCD3, PTCHD4, PTGDS, PTGES2, PTGFRN, PTGR1, PTGR2, PTGR3, PTK7, PTPN14, PTPRD, PTPRJ, PTPRO, PTPRR, PTPRZ1, PTRH1, PTRH2, PTS,
PTX4, PUF60, PUS7, PXDC1, PYCR1, PYCR2, PYGB, PYGL, PYGM, PYROXD2, QDPR, QKI, QRFPR, QRSL1, QSOX2, RAB11FIP1, RAB11FIP5, RAB17, RAB21, RACGAP1, RACK1, RAD23B, RAD51D, RAP1GAP, RASA4,
RASA4CP, RAVER2, RBFOX1, RBIS, RBM12, RBM12B, RBM25, RBM33, RBM38, RBM42, RBP4, RDH11, RDH13, RDH14, RDH5, REEP2, RERG, RETSAT, REXO2, RFESD, RFK, RFPL1, RFPL3, RFX4, RGS6,
RGS9, RHBDD3, RHBDL3, RHEB, RIC3, RIDA, RIMS2, RITA1, RMND1, RMP64, RNF139, RNF19A, RNF214, RNF215, RNFT1, RNLS, ROBO1, ROBO2, RPA2, RPE, RPL10A, RPL10AP3, RPL10P16, RPL10P9, RPL11,
RPL12, RPL12P1, RPL12P2, RPL13, RPL13A, RPL13AP20, RPL13AP22, RPL13P12, RPL14, RPL19, RPL19P9, RPL21, RPL21P119, RPL21P131, RPL21P20, RPL21P53, RPL21P97, RPL23, RPL23A, RPL23AP14, RPL23AP2, RPL23AP37, RPL23AP82, RPL26P32, RPL27,
RPL27A, RPL27AP6, RPL28, RPL29P23, RPL3, RPL32, RPL32P16, RPL32P18, RPL32P3, RPL35A, RPL36, RPL36P5, RPL36P8, RPL39, RPL39L, RPL39P21, RPL3L, RPL4P5, RPL5, RPL7, RPL7AP62, RPL8, RPL9, RPL9P25, RPLP1P12,
RPRD2, RPS11, RPS13, RPS14, RPS15, RPS15P4, RPS16, RPS16P5, RPS20, RPS23, RPS24, RPS29, RPS29P3, RPS2P31, RPS2P40, RPS2P8, RPS4X, RPS4Y1, RPS4Y2, RPS5, RPS6KA1, RPS6KC1, RPS6KL1, RPUSD1, RPUSD2,
RPUSD4, RRAGA, RRM2, RRN3, RSAD1, RSAD2, RTKN2, RTL8B, RTN4IP1, RUVBL2, RYR2, SAP130, SARDH, SARS2, SAT1, SAYSD1, SCARB1, SCCPDH, SCGB3A1, SCN2B, SCN3A, SCN4B, SCN5A, SCN9A, SCNM1,
SCO1, SCO2, SCP2, SCRIB, SCYL2, SDHA, SDHAF3, SDHAP2, SDHC, SDHD, SDR39U1, SEC11A, SEC11B, SEC11C, SEPSECS, SEPTIN10, SERAC1, SERP1, SERP2, SERPINA5, SERPINA9, SERPINB6, SERPIND1, SERPINE2, SERPINH1,
SF1, SF3B3, SFXN1, SFXN2, SFXN3, SFXN4, SFXN5, SGCE, SGK1, SH3BP5, SH3BP5L, SH3RF2, SHMT2, SHPK, SIGLECL1, SIL1, SIRPB1, SIRPB2, SIRT4, SIRT5, SLC10A7, SLC11A1, SLC11A2, SLC12A1, SLC13A1,
SLC13A3, SLC16A11, SLC18A2, SLC1A1, SLC1A2, SLC1A3, SLC1A6, SLC1A7, SLC22A23, SLC25A10, SLC25A11, SLC25A14, SLC25A16, SLC25A18, SLC25A20, SLC25A23, SLC25A24, SLC25A25, SLC25A27, SLC25A3, SLC25A30, SLC25A32, SLC25A33, SLC25A35, SLC25A36,
SLC25A37, SLC25A39, SLC25A42, SLC25A43, SLC25A45, SLC27A3, SLC2A11, SLC2A4RG, SLC30A1, SLC30A10, SLC30A2, SLC30A3, SLC30A4, SLC30A5, SLC30A6, SLC30A7, SLC30A8, SLC30A9, SLC32A1, SLC35A1, SLC35F5, SLC37A2, SLC37A4, SLC38A10, SLC39A11,
SLC40A1, SLC4A11, SLC4A2, SLC4A3, SLC4A4, SLC4A5, SLC4A7, SLC4A8, SLC5A7, SLC67A1, SLC6A9, SLC71A2, SLC71A3P, SLC9A1, SLC9A6, SLC9A8, SLIRP, SMCHD1, SMG6, SNAP47, SNHG5, SNORD36C, SNRPE, SNTB2, SNTG2,
SNX15, SNX21, SNX30, SNX9, SOCS1, SOD2, SOX5, SPACA3, SPAG11A, SPAG16, SPATA17, SPATA19, SPATA31A1, SPATA4, SPATA41, SPATC1, SPCS2, SPCS2P4, SPCS3, SPDYE5, SPECC1, SPG11, SPG7, SPHK1, SPIN1,
SPIN3, SPN, SPTBN1, SPTLC3, SPTSSA, SQOR, SRCIN1, SRRM2, SS18, SSBP1, SSH1, SSH2, SSX9P, ST6GALNAC1, STAG3L3, STAR, STARD10, STARD3, STIMATE, STK17A, STOML1, STOML2, STRAP, STX16, STXBP6,
SUCLA2, SUCLA2P1, SUCLG1, SUCLG2, SUCLG2P2, SUCO, SUGCT, SUN3, SUOX, SUPV3L1, SURF1, SUSD3, SYN2, SYNE2, SYT6, TACO1, TAF1L, TAFAZZIN, TAGLN, TAGLN2, TAGLN3, TARBP1, TASOR2, TAT, TBC1D23,
TBK1, TBX18, TCEAL4, TCF19, TCHP, TCIM, TDRD9, TEAD1, TENM4, TERF1P3, TERF1P5, TERF2, TEX101, TEX30, TEX56P, TFAM, TFB1M, TFB2M, TGFBI, THAP12, THEM4, THEM5, THNSL2, TICRR, TIMM10,
TIMM10B, TIMM17A, TIMM17B, TIMM21, TIMM22, TIMM23, TIMM44, TIMM50, TIMM8A, TIMM8B, TIMM9, TIMMDC1, TIPRL, TK2, TLE4, TMBIM1, TMC3, TMCC2, TMED4, TMEM101, TMEM123, TMEM126A, TMEM126B, TMEM131, TMEM14A,
TMEM154, TMEM161B, TMEM163, TMEM17, TMEM200A, TMEM26, TMEM260, TMEM266, TMEM35A, TMEM51, TMEM64, TMEM65, TMEM69, TMEM70, TMEM87B, TMEM91, TMEM98, TMIGD1, TMLHE, TMPO, TMPPE, TMPRSS11A, TMT1A, TMT1B, TMTC1,
TMTC2, TMTC3, TMTC4, TNNI1, TNNI2, TNNI3, TNNI3K, TNNT1, TNNT2, TOGARAM1, TOMM20, TOMM20L, TOMM40, TOMM40L, TOMM7, TOP1, TOX2, TOX3, TPH1, TPI1, TPO, TPRX1, TPST1, TPST2, TRAP1,
TREM1, TRIT1, TRMT1, TRMT10C, TRMT112, TRMT1L, TRMT2B, TRMT5, TRMU, TRNT1, TRPC4, TRPC4AP, TRPC6, TRPV3, TSC22D1, TSFM, TSPO, TSPO2, TST, TTC13, TTC17, TTC29, TTC39B, TTC8, TTLL2,
TTLL3, TTN, TUBBP2, TUFM, TUSC3, TWF1, TXK, TXN2, TXNRD2, TYMP, TYW1, UBAC2, UBE2J2, UBE2N, UBE2QL1, UBE2T, UBE2W, UBIAD1, UBL7, UBQLN4, UBR4, UBTFL7, UFD1, UFSP2, UGT2B7,
UNG, UQCC1, UQCR10, UQCRB, UQCRC1, UQCRC2, UQCRFS1, UQCRFS1P2, UQCRHL, UQCRQ, UROS, USE1, USP30, USP39, USP46-DT, UTRN, UXS1, VAMP1, VAMP2, VAMP3, VAMP4, VAMP7, VAMP8, VARS1, VARS2,
VASH2, VCAM1, VCPKMT, VDAC1, VDAC2, VDAC3, VILL, VIM, VPS13A, VPS35, VPS36, VPS37A, VPS4A, VPS4B, VRK1, VSIG1, VSTM4, VTA1, VTCN1, VWA1, VWA3B, VWA5B1, VWA8, WARS2, WASH6P,
WASHC5, WDR17, WDR33, WDR45, WDR82, WHAMM, WHRN, WSCD2, XPR1, XRRA1, XXYLT1, XYLB, YARS2, YIF1A, YIF1B, YME1L1, YOD1, ZIC4, ZNF385A, ZNF385B, ZNF438

Gene list: mitochondrion
A semiautonomous, self replicating organelle that occurs in varying numbers, shapes, and sizes in the cytoplasm of virtually all eukaryotic cells. It is notably the site of tissue respiration. (Gene Ontology, GO_0005739)
Link: http://locate.imb.uq.edu.au/searchpages/HumanGO:0005739.shtml
